Organism: Homo sapiens
Source: Probes & Drugs

Targets (8):
- BLK (BLK proto-oncogene, Src family tyrosine kinase): biochemical pActivity 8.09
- BMX (BMX non-receptor tyrosine kinase): biochemical pActivity 6.95
- BTK (Bruton tyrosine kinase): biochemical pActivity 7.61
- EGFR (epidermal growth factor receptor): covalent; biochemical pActivity 8.08; cellular pActivity 6.41
- ERBB2 (erb-b2 receptor tyrosine kinase 2): biochemical pActivity 8.09
- ERBB4 (erb-b2 receptor tyrosine kinase 4): biochemical pActivity 8.49
- INSR (insulin receptor): cellular pActivity 5.46
- MAP2K1 (mitogen-activated protein kinase kinase 1): biochemical pActivity 6.79

Compound: CHMFL-EGFR-202
